# amino acid binding

Organism: Schizosaccharomyces pombe
Source: Gene Ontology annotations
Aspect: molecular function
Evidence codes: IEA electronic annotation

Binding to an amino acid, organic acids containing one or more amino substituents.

Genes annotated directly (2):
- ura1 (bifunctional carbamoyl-phosphate synthase/aspartate carbamoyltransferase Ura1): enables, IEA
- arg3 (ornithine carbamoyltransferase Arg3): enables, IEA

Identifier: GO:0016597
Parent terms: is a binding
